Pathway: aspartate biosynthesis
Species: Saccharomyces cerevisiae
Database: YeastCyc, ConsensusPathDB

Genes (4):
- AAT1 (aspartate transaminase AAT1)
- AAT2 (aspartate transaminase AAT2)
- PYC1 (pyruvate carboxylase 1)
- PYC2 (pyruvate carboxylase 2)
